microRNA set: SLC38A6
Species: Homo sapiens
Database: miEAA, miRTarBase mature

microRNAs (1):
hsa-miR-26b-5p
